microRNA set: transcription by RNA polymerase I (GO:0006360)
Species: Mus musculus
Database: miEAA, GO Annotations indirect mature

microRNAs (51):
mmu-miR-207 mmu-miR-3087-3p mmu-miR-466h-5p mmu-miR-329-3p mmu-miR-3470b mmu-miR-484 mmu-miR-5125 mmu-miR-377-3p mmu-miR-669m-5p mmu-miR-434-3p mmu-miR-144-3p mmu-miR-466j mmu-miR-466n-5p mmu-miR-292a-5p mmu-miR-181a-5p mmu-miR-466l-5p mmu-miR-7b-5p mmu-miR-7a-5p mmu-miR-344g-3p mmu-miR-3066-5p mmu-miR-101a-3p mmu-miR-674-5p mmu-miR-2136 mmu-miR-669k-3p mmu-miR-453
mmu-miR-378a-3p mmu-miR-466k mmu-miR-3064-5p mmu-miR-3085-3p mmu-miR-5106 mmu-miR-466o-3p mmu-miR-3474 mmu-miR-466d-5p mmu-miR-290a-5p mmu-miR-3110-5p mmu-miR-669h-3p mmu-miR-3473c mmu-miR-466i-5p mmu-miR-362-3p mmu-miR-124-3p mmu-miR-466m-3p mmu-miR-17-5p mmu-miR-466i-3p mmu-miR-690 mmu-miR-210-3p mmu-miR-466m-5p mmu-miR-1954 mmu-miR-3473d mmu-miR-342-3p mmu-miR-298-5p
mmu-miR-101b-3p
